Organism: Homo sapiens
Source: Harmonizome dataset GeneSigDB Published Gene Signatures
Set type: PubMedID
Association: gene-PubMedID associations by PubMedID of publication reporting gene signature
Measurement: association by data aggregation

Genes (81):
- ABCB1 (ATP binding cassette subfamily B member 1)
- ABCB4 (ATP binding cassette subfamily B member 4)
- ACADM (acyl-CoA dehydrogenase medium chain)
- ADA (adenosine deaminase)
- ADGRE5 (adhesion G protein-coupled receptor E5)
- ALDOA (aldolase, fructose-bisphosphate A)
- APP (amyloid beta precursor protein)
- ATP5F1A (ATP synthase F1 subunit alpha)
- ATP5MF (ATP synthase membrane subunit f)
- ATP5PF (ATP synthase peripheral stalk subunit F6)
- BARD1 (BRCA1 associated RING domain 1)
- BCAP29 (B cell receptor associated protein 29)
- BCL7A (BAF chromatin remodeling complex subunit BCL7A)
- BLMH (bleomycin hydrolase)
- BRCA2 (BRCA2 DNA repair associated)
- BUB3 (BUB3 mitotic checkpoint protein)
- CAPN3 (calpain 3)
- CD200 (CD200 molecule)
- CD59 (CD59 molecule (CD59 blood group))
- CDKN1A (cyclin dependent kinase inhibitor 1A)
- CHD3 (chromodomain helicase DNA binding protein 3)
- CKAP5 (cytoskeleton associated protein 5)
- CLSTN1 (calsyntenin 1)
- CYB5R3 (cytochrome b5 reductase 3)
- DCK (deoxycytidine kinase)
- DCTD (dCMP deaminase)
- DDB2 (damage specific DNA binding protein 2)
- DHFR (dihydrofolate reductase)
- DMD (dystrophin)
- DSTN (destrin, actin depolymerizing factor)
- DUT (deoxyuridine triphosphatase)
- ENG (endoglin)
- ETFA (electron transfer flavoprotein subunit alpha)
- F13A1 (coagulation factor XIII A chain)
- FANCA (FA complementation group A)
- FCGR2B (Fc gamma receptor IIb)
- GPX1 (glutathione peroxidase 1)
- GRK6 (G protein-coupled receptor kinase 6)
- GSTP1 (glutathione S-transferase pi 1)
- HMGXB4 (HMG-box containing 4)
- HNRNPD (heterogeneous nuclear ribonucleoprotein D)
- HTR3A (5-hydroxytryptamine receptor 3A)
- ICAM2 (intercellular adhesion molecule 2)
- IL10RB (interleukin 10 receptor subunit beta)
- IL15 (interleukin 15)
- IL2RG (interleukin 2 receptor subunit gamma)
- IL6 (interleukin 6)
- IRAK1 (interleukin 1 receptor associated kinase 1)
- ITGB7 (integrin subunit beta 7)
- KRT18 (keratin 18)
- LIG1 (DNA ligase 1)
- LTBP1 (latent transforming growth factor beta binding protein 1)
- MAGED1 (MAGE family member D1)
- MAN2B1 (mannosidase alpha class 2B member 1)
- MLH1 (mutL homolog 1)
- MME (membrane metalloendopeptidase)
- MSH2 (mutS homolog 2)
- MSH6 (mutS homolog 6)
- MTCP1 (mature T cell proliferation 1)
- NCK2 (NCK adaptor protein 2)
- PARVB (parvin beta)
- PDE8B (phosphodiesterase 8B)
- PEX5 (peroxisomal biogenesis factor 5)
- PLEC (plectin)
- PMS2 (PMS1 homolog 2, mismatch repair system component)
- PPP1CA (protein phosphatase 1 catalytic subunit alpha)
- PRIM1 (DNA primase subunit 1)
- PTS (6-pyruvoyltetrahydropterin synthase)
- RGS10 (regulator of G protein signaling 10)
- RYK (receptor like tyrosine kinase)
- SMAD1 (SMAD family member 1)
- SMC4 (structural maintenance of chromosomes 4)
- TAGLN (transgelin)
- TCEAL1 (transcription elongation factor A like 1)
- TCP1 (t-complex 1)
- TGFBR2 (transforming growth factor beta receptor 2)
- TSC1 (TSC complex subunit 1)
- U2AF1 (U2 small nuclear RNA auxiliary factor 1)
- USP1 (ubiquitin specific peptidase 1)
- VDR (vitamin D receptor)
- ZWINT (ZW10 interacting kinetochore protein)

Gene list: 20460173-ImmPortCentrocytevsNaive
Study: PMID:20460173
Link: http://genesigdb.org/genesigdb/signaturedetail.jsp?signatureId=20460173-ImmPortCentrocytevsNaive
